GO term: cell migration in hindbrain
Species: Mus musculus
Database: Gene Ontology annotations
Description: The orderly movement of a cell that will reside in the hindbrain.
Identifier: GO:0021535
Parent terms: is a cell migration; part of hindbrain development
Child terms with annotated genes: hindbrain radial glia guided cell migration (15); hindbrain tangential cell migration (5)
Aspect: biological process
Evidence codes: IGI genetic interaction; IMP mutant phenotype

Genes annotated directly (3):
- Sema4c (sema domain, immunoglobulin domain (Ig), transmembrane domain (TM) and short cytoplasmic domain, (semaphorin) 4C): involved in, IMP PMID:21122816
- Nhlh2 (nescient helix loop helix 2): acts upstream of or within, IGI with Nhlh1 PMID:17573818
- Pou4f1 (POU domain, class 4, transcription factor 1): acts upstream of or within, IMP (occurs in nucleus ambiguus; results in movement of CNS neuron (sensu Vertebrata)) PMID:8955272

Further genes annotated to more specific terms (20):
Phox2b, Rnf7, Cend1, Arl13b, Ctnna2, Plxna2, Socs7, Atp1b2, Cul5, Dab1, Ephb2, Lef1, Ulk1, Flna, Rere, Rbfox2, Ephb1, Ttbk2, Itgb1, Lrp6
